Organism: Mus musculus
Source: Alliance of Genome Resources curated wild-type expression
Aspect: anatomical structure

Genes expressed here (44):
- Myf5 (myogenic factor 5): (TS18, RNA in situ) PMID:10694423; (TS15, RNA in situ) PMID:12204280; 5 more
- Rbp7 (retinol binding protein 7, cellular): (TS16, RNA in situ) PMID:11022035
- Fgf5 (fibroblast growth factor 5): (TS19, RNA in situ) PMID:1794310; (TS17, RNA in situ) PMID:1794310; 1 more
- Adss1 (adenylosuccinate synthase 1): (TS17, RNA in situ) PMID:8798436
- Nfix (nuclear factor I/X): (TS19, RNA in situ) PMID:9056636
- Fzd9 (frizzled class receptor 9): (TS17, RNA in situ) PMID:10198163; (TS19, RNA in situ) PMID:10198163
- Fgf7 (fibroblast growth factor 7): (TS19, RNA in situ) PMID:8186145; (TS17, RNA in situ) PMID:8186145
- Hipk3 (homeodomain interacting protein kinase 3): (TS15, RNA in situ) PMID:16537918
- Pitx2 (paired-like homeodomain transcription factor 2): (TS17, knock-in reporter) PMID:17166778
- Cryab (crystallin, alpha B): (TS17, RNA in situ) PMID:8989522
- Hacd1 (3-hydroxyacyl-CoA dehydratase 1): (TS19, RNA in situ) PMID:10644438
- Tes (testin LIM domain protein): (TS15, knock-in reporter) PMID:17937400
- Vgll3 (vestigial like family member 3): (TS17, RNA in situ) PMID:19118645; (TS15, RNA in situ) PMID:19118645; 1 more
- Actn3 (actinin alpha 3): (TS17, immunohistochemistry) PMID:9438383
- Synm (synemin, intermediate filament protein): (TS16, immunohistochemistry) PMID:15265691
- Actn2 (actinin alpha 2): (TS17, immunohistochemistry) PMID:9438383
- Meis2 (Meis homeobox 2): (TS19, RNA in situ) PMID:9337137
- Rbm24 (RNA binding motif protein 24): (TS17, RNA in situ) PMID:25217815; (TS19, RNA in situ) PMID:25217815
- Zeb1 (zinc finger E-box binding homeobox 1): (TS19, RNA in situ) PMID:9389660
- Sparcl1 (SPARC-like 1): (TS15, RNA in situ) PMID:9732554
- Bcor (BCL6 interacting corepressor): (TS19, RNA in situ) PMID:17344103
- Myf6 (myogenic factor 6): (TS15, RNA in situ) PMID:20059953; (TS15, RNA in situ) PMID:12204280; 2 more
- Ankrd2 (ankyrin repeat domain 2): (TS15, RNA in situ) PMID:20059953; (TS15, RNA in situ) PMID:10873377
- Hdac9 (histone deacetylase 9): (TS17, RNA in situ) PMID:11390982
- Flrt3 (fibronectin leucine rich transmembrane protein 3): (TS18, RNA in situ) PMID:16872596
- Pdgfc (platelet-derived growth factor, C polypeptide): (TS15, RNA in situ) PMID:11744381
- Kremen1 (kringle containing transmembrane protein 1): (TS15, RNA in situ) PMID:11267660
- Fgf6 (fibroblast growth factor 6): (TS17, RNA in situ) PMID:15979417
- Itga6 (integrin alpha 6): (TS19, immunohistochemistry) PMID:15366018
- Yaf2 (YY1 associated factor 2): (TS16, RNA in situ) PMID:14557078
- Efna3 (ephrin A3): (TS15, RNA in situ) PMID:16466970
- Cdkn1b (cyclin dependent kinase inhibitor 1B): (TS15, immunohistochemistry) PMID:9438383; (TS17, immunohistochemistry) PMID:9438383
- Egln3 (egl-9 family hypoxia-inducible factor 3): (TS17, immunohistochemistry) PMID:10543731
- Rock2 (Rho-associated coiled-coil containing protein kinase 2): (TS19, knock-in reporter) PMID:17606625
- Ippk (inositol 1,3,4,5,6-pentakisphosphate 2-kinase): (TS14, knock-in reporter) PMID:15939868
- Lgals1 (lectin, galactose binding, soluble 1): (TS17, RNA in situ) PMID:19712265
- Myot (myotilin): (TS18, RNA in situ) PMID:11335118
- Nes (nestin): (TS15, immunohistochemistry) PMID:8088440; (TS17, immunohistochemistry) PMID:8088440
- Myod1 (myogenic differentiation 1): (TS19, immunohistochemistry) PMID:15366018; (TS19, immunohistochemistry) PMID:8617206; 5 more
- Mylpf (myosin light chain, phosphorylatable, fast skeletal muscle): (TS15, RNA in situ) PMID:8076526; (TS19, RNA in situ) PMID:8076526
- Popdc2 (popeye domain containing 2): (TS16, knock-in reporter) PMID:18189275; (TS17, knock-in reporter) PMID:18189275
- Fgf4 (fibroblast growth factor 4): (TS17, RNA in situ) PMID:7684245; (TS15, RNA in situ) PMID:7684245
- Dmd (dystrophin, muscular dystrophy): (TS15, RNA in situ) PMID:1429837
- Myog (myogenin): (TS19, immunohistochemistry) PMID:15366018; (TS19, immunohistochemistry) PMID:9438383; 11 more

Structure: trunk myotome
Identifier: EMAPA:32843
Parent terms: is a myotome; part of trunk dermomyotome
